# deoxynucleoside kinase activity

Organism: Drosophila melanogaster
Source: Gene Ontology annotations
Aspect: molecular function
Evidence codes: IDA direct assay; IEA electronic annotation; IMP mutant phenotype

Catalysis of the reaction: ATP + 2'-deoxynucleoside = ADP + 2'-deoxynucleoside 5'-phosphate.

Genes annotated directly (1):
- dnk (deoxyribonucleoside kinase): enables, IDA PMID:10446143; IDA PMID:10692477; IMP PMID:10692477; IDA PMID:9461577; 1 more

Identifier: GO:0019136
Parent terms: is a nucleobase-containing compound kinase activity
Child terms with annotated genes: deoxyadenosine kinase activity (1); deoxycytidine kinase activity (1); deoxyguanosine kinase activity (1); thymidine kinase activity (1)
